Organism: Homo sapiens
Source: Probes & Drugs

Targets (4):
- ADORA1 (adenosine A1 receptor): biochemical pActivity 6.41
- ADORA2A (adenosine A2a receptor): antagonist; biochemical pActivity 7.74; cellular pActivity 7.73
- ADORA2B (adenosine A2b receptor): biochemical pActivity 6.08; cellular pActivity 6.08
- ADORA3 (adenosine A3 receptor): antagonist; biochemical pActivity 7.81

Compound: LJ-4517
